Disease: Respiratory Syncytial Virus Infections
Species: Homo sapiens
Database: DisGeNET, curated associations
UMLS: C0035235
Class: Disease or Syndrome

Associated genes (5):
- IFNG (interferon gamma): score 0.40; CTD; 1 papers
- TICAM1 (TIR domain containing adaptor molecule 1): score 0.33; CTD; 1 papers
- ICAM1 (intercellular adhesion molecule 1): score 0.32; CTD; 1 papers
- SARM1 (sterile alpha and TIR motif containing 1): score 0.31; CTD; 1 papers
- PDE12 (phosphodiesterase 12): score 0.30; CTD; 1 papers
